microRNA set: NEUROD2
Species: Homo sapiens
Database: miEAA, miRTarBase mature

microRNAs (53):
hsa-miR-297 hsa-miR-449b-5p hsa-miR-6784-5p hsa-miR-7111-5p hsa-miR-1908-5p hsa-miR-6735-5p hsa-miR-4436b-3p hsa-miR-6781-5p hsa-miR-183-5p hsa-miR-6879-5p hsa-miR-6816-5p hsa-miR-744-5p hsa-miR-4467 hsa-miR-1237-5p hsa-miR-6794-5p hsa-miR-5693 hsa-miR-3149 hsa-miR-6870-5p hsa-miR-324-5p hsa-miR-2277-5p hsa-miR-449a hsa-miR-1247-3p hsa-miR-4307 hsa-miR-8068 hsa-miR-128-2-5p
hsa-miR-34a-5p hsa-miR-5090 hsa-miR-3616-3p hsa-miR-34c-5p hsa-miR-6787-5p hsa-miR-6825-5p hsa-miR-6785-5p hsa-miR-3180 hsa-miR-4697-5p hsa-miR-7843-5p hsa-miR-663a hsa-miR-6805-5p hsa-miR-335-5p hsa-miR-3180-3p hsa-miR-5698 hsa-miR-4632-5p hsa-miR-4728-5p hsa-miR-6775-5p hsa-miR-567 hsa-miR-4723-5p hsa-miR-4716-3p hsa-miR-4488 hsa-miR-128-1-5p hsa-miR-6883-5p hsa-miR-129-5p
hsa-miR-3196 hsa-miR-149-3p hsa-miR-675-3p
